GO term: cell proliferation involved in endocardial cushion morphogenesis
Species: Rattus norvegicus
Database: Gene Ontology annotations
Description: Any cell proliferation that is involved in endocardial cushion morphogenesis.
Identifier: GO:1905315
Parent terms: is a cell proliferation involved in heart morphogenesis; part of endocardial cushion morphogenesis
Aspect: biological process
Evidence codes: ISO sequence orthology

Shown not to apply (1):
- Tgfbr2 (transforming growth factor, beta receptor 2): involved in, ISO
